GO term: regulation of T cell proliferation
Species: Canis lupus familiaris
Database: Gene Ontology annotations
Description: Any process that modulates the frequency, rate or extent of T cell proliferation.
Identifier: GO:0042129
Synonyms: regulation of T lymphocyte proliferation; regulation of T-cell proliferation; regulation of T-lymphocyte proliferation
Parent terms: is a regulation of lymphocyte proliferation; is a regulation of T cell activation
Regulates: regulates T cell proliferation
Child terms with annotated genes: regulation of immature T cell proliferation (6); positive regulation of T cell proliferation (46); negative regulation of T cell proliferation (34); regulation of activated T cell proliferation (17); regulation of alpha-beta T cell proliferation (15)
Aspect: biological process
Evidence codes: IBA biological aspect of ancestor; IEA electronic annotation

Genes annotated directly (2):
- TNFRSF1B (TNF receptor superfamily member 1B): involved in, IBA; IEA
- IL27 (interleukin 27): involved in, IEA; IBA

Genes annotated directly: involved in, IEA (7):
EBI3 RAC2 VTCN1 LGALS3 TNFSF18 CTLA4 CD28

Further genes annotated to more specific terms (75):
- PLA2G2D (phospholipase A2 group IID)
- HLA-DMB
- IL4I1 (interleukin 4 induced 1)
- GLMN (glomulin, FKBP associated protein)
- PLA2G5 (phospholipase A2 group V)
- ZP3 (zona pellucida glycoprotein 3)
- A0A8I3RXZ7
- LOC119875990 (T-cell-interacting, activating receptor on myeloid cells protein 1-like)
- PYCARD (PYD and CARD domain containing)
- FOXJ1 (forkhead box J1)
- CD80 (CD80 molecule)
- IL12B (interleukin 12B)
- VSIG4 (V-set and immunoglobulin domain containing 4)
- HMGB1 (high mobility group box 1)
- MAPK8IP1 (mitogen-activated protein kinase 8 interacting protein 1)
- CD40LG (CD40 ligand)
- IL2RA (interleukin 2 receptor subunit alpha)
- A0A8I3NB07
- IL18 (interleukin 18)
- CD276 (CD276 molecule)
- BTLA (B and T lymphocyte associated)
- CD86 (CD86 molecule)
- PTPRC (protein tyrosine phosphatase receptor type C)
- ICOSLG (inducible T cell costimulator ligand)
- NCK1 (NCK adaptor protein 1)
- IHH (Indian hedgehog signaling molecule)
- TNFRSF14 (TNF receptor superfamily member 14)
- IL1B (interleukin 1 beta)
- TMEM131L (transmembrane 131 like)
- JAK2 (Janus kinase 2)
- SLAMF1 (signaling lymphocytic activation molecule family member 1)
- ARG1 (arginase 1)
- CRTAM (cytotoxic and regulatory T cell molecule)
- FOXP3 (forkhead box P3)
- PRKAR1A (protein kinase cAMP-dependent type I regulatory subunit alpha)
- LOC484314 (T-cell-interacting, activating receptor on myeloid cells protein 1-like)
- IGFBP2 (insulin like growth factor binding protein 2)
- BMP4 (bone morphogenetic protein 4)
- CEBPB (CCAAT enhancer binding protein beta)
- IL6 (interleukin 6)
- CCR2 (C-C motif chemokine receptor 2)
- SDC4 (syndecan 4)
- CD6 (CD6 molecule)
- RASAL3 (RAS protein activator like 3)
- LEP (leptin)
- AIF1 (allograft inflammatory factor 1)
- HAVCR2 (hepatitis A virus cellular receptor 2)
- IL23A (interleukin 23 subunit alpha)
- ANXA1 (annexin A1)
- TNFSF4 (TNF superfamily member 4)
- TNFRSF13C (TNF receptor superfamily member 13C)
- IRF1 (interferon regulatory factor 1)
- IL15 (interleukin 15)
- VSIR (V-set immunoregulatory receptor)
- ZBTB7B (zinc finger and BTB domain containing 7B)
- TFRC (transferrin receptor)
- IL12RB1 (interleukin 12 receptor subunit beta 1)
- IL4 (interleukin 4)
- TGFBR2 (transforming growth factor beta receptor 2)
- LOC106559612 (T-cell-interacting, activating receptor on myeloid cells protein 1-like)
- IL1A (interleukin 1 alpha)
- IGF2 (insulin like growth factor 2)
- NCK2 (NCK adaptor protein 2)
- ZP4 (zona pellucida glycoprotein 4)
- RC3H1 (ring finger and CCCH-type domains 1)
- PLA2G2F (phospholipase A2 group IIF)
- BMI1 (BMI1 proto-oncogene, polycomb ring finger)
- FADD (Fas associated via death domain)
- TNFRSF21 (TNF receptor superfamily member 21)
- PRNP (prion protein)
- PDCD1LG2 (programmed cell death 1 ligand 2)
- IL21 (interleukin 21)
- PTPN22 (protein tyrosine phosphatase non-receptor type 22)
- LGALS9 (galectin 9)
- CD274 (CD274 molecule)
